Organism: Rattus norvegicus
Source: Gene Ontology annotations
Aspect: molecular function
Evidence codes: IBA biological aspect of ancestor; IDA direct assay; IEA electronic annotation; ISO sequence orthology

Genes annotated directly (7):
- Pdcd11 (programmed cell death 11): enables, IBA
- Utp6 (UTP6 small subunit processome component): enables, IBA
- Nhp2 (NHP2 ribonucleoprotein): enables, IDA PMID:15044956
- Rrp9 (ribosomal RNA processing 9, U3 small nucleolar RNA binding protein): contributes to, IEA; ISO | enables, IEA; IBA; ISO
- Utp25 (UTP25 small subunit processome component): enables, IEA; IBA
- Isg20 (interferon stimulated exonuclease gene 20): enables, IEA; ISO
- Tbl3 (transducin (beta)-like 3): enables, IBA

Genes annotated directly: enables, ISO (4):
- Dhx37 (DEAH-box helicase 37)
- Prkdc (protein kinase, DNA-activated, catalytic subunit)
- Snu13 (small nuclear ribonucleoprotein 13)
- Xrcc5 (X-ray repair cross complementing 5)

GO term: U3 snoRNA binding
Binding to a U3 small nucleolar RNA.
Identifier: GO:0034511
Parent terms: is a snoRNA binding
